Compound: PHA-543613
Species: Homo sapiens
Database: DSigDB
Evidence: Therapeutic Target Database

Inhibitor (4):
- HTR3A (5-hydroxytryptamine receptor 3A)
- HTR3B (5-hydroxytryptamine receptor 3B)
- CHRFAM7A (CHRNA7 (exons 5-10) and FAM7A (exons A-E) fusion)
- CHRNA7 (cholinergic receptor nicotinic alpha 7 subunit)
